GO term: social behavior
Species: Danio rerio
Database: Gene Ontology annotations
Description: Behavior directed towards society, or taking place between members of the same species. Occurs predominantly, or only, in individuals that are part of a group.
Identifier: GO:0035176
Synonyms: social behaviour
Parent terms: is a behavior; is a biological process involved in intraspecies interaction between organisms
Aspect: biological process
Evidence codes: IDA direct assay; IEA electronic annotation; IGI genetic interaction; IMP mutant phenotype; ISS sequence or structural similarity

Genes annotated directly (21):
- adgrl3.1 (adhesion G protein-coupled receptor L3.1): acts upstream of or within, IMP PMID:39542203
- bcas3 (BCAS3 microtubule associated cell migration factor): acts upstream of or within, IMP PMID:40481608
- brsk2b (BR serine/threonine kinase 2b): acts upstream of or within, IGI with ZFIN:ZDB-GENO-240923-1 PMID:38003696
- chd3 (chromodomain helicase DNA binding protein 3): acts upstream of or within, IMP PMID:39988727
- cln8 (CLN8 transmembrane ER and ERGIC protein): acts upstream of or within, IMP PMID:39791756
- dhx30 (DExH-box helicase 30): acts upstream of or within, IMP PMID:34020708
- fcsk (fucose kinase): acts upstream of or within, IMP PMID:40049660
- hcn2b (hyperpolarization activated cyclic nucleotide gated potassium and sodium channel 2b): acts upstream of or within, IMP PMID:40962048
- katnal2 (katanin p60 subunit A like 2): acts upstream of or within, IMP PMID:35955524
- lrrtm4l1 (leucine rich repeat transmembrane neuronal 4 like 1): acts upstream of or within, IMP PMID:41456616
- maoa (monoamine oxidase a): acts upstream of or within, IMP PMID:34881779
- necab2 (N-terminal EF-hand calcium binding protein 2): acts upstream of or within, IMP PMID:35909444
- nomo (nodal modulator): acts upstream of or within, IMP PMID:38253686
- npas4a (neuronal PAS domain protein 4a): involved in, ISS
- oxt (oxytocin): involved in, IDA PMID:35279678
- oxtra (oxytocin receptor a): acts upstream of or within, IMP PMID:35279678 | involved in, IDA PMID:32214126; IEA
- oxtrb (oxytocin receptor b): acts upstream of or within, IMP PMID:35279678 | involved in, IDA PMID:32214126; IEA
- setd5 (SET domain containing 5): involved in, IMP PMID:36613611
- tanc2b (tetratricopeptide repeat, ankyrin repeat and coiled-coil containing 2b): acts upstream of or within, IGI with ZFIN:ZDB-GENO-250409-1 PMID:36534563
- vrk2 (VRK serine/threonine kinase 2): acts upstream of or within, IMP PMID:35094457
- znf536 (zinc finger protein 536): acts upstream of or within, IMP PMID:38331943
